H3K4me1 heart mm9 (part 1 of 2)
Mus musculus, Enrichr library ENCODE Histone Modifications 2015

Set type: genes marked by a histone modification in a cell type, from ChIP-seq
Resource: http://genome.ucsc.edu/ENCODE/downloads.html

Genes (3627):
1500009L16Rik, 1600002D24Rik, 1600014C10Rik, 1600020E01Rik, 1600023N17Rik, 1700001L05Rik, 1700003E16Rik, 1700003M07Rik, 1700008O03Rik, 1700012B09Rik, 1700016H13Rik, 1700017G19Rik, 1700017J07Rik, 1700019G24Rik, 1700023C21Rik, 1700024G13Rik, 1700028D13Rik, 1700029H14Rik, 1700030K09Rik, 1700030M09Rik, 1700039E22Rik, 1700042O10Rik, 1700051A21Rik, 1700058G18RIK, 1700063O14Rik,
1700064M15Rik, 1700065J18Rik, 1700066O22Rik, 1700067K01Rik, 1700088E04Rik, 1700092C10Rik, 1700102H20Rik, 1810030O07Rik, 1810034E14Rik, 1810055G02Rik, 1810064F22Rik, 2200002D01Rik, 2210408F21Rik, 2210408I21Rik, 2210409D07Rik, 2210416O15Rik, 2310005A03Rik, 2310011J03Rik, 2310015D24Rik, 2310016D03Rik, 2310020H05Rik, 2310022A10Rik, 2310030G06Rik, 2410137M14Rik, 2610016A17Rik,
2610316D01Rik, 2610318N02Rik, 2700046A07Rik, 2810032G03Rik, 2810408M09RIK, 2810433D01Rik, 2810442N19Rik, 2900041M22Rik, 2900052N01Rik, 3110040N11Rik, 3110045C21Rik, 3110082J24Rik, 4732490B19Rik, 4833412C05Rik, 4833422C13Rik, 4930406D18Rik, 4930426D05Rik, 4930444M15Rik, 4930444P10Rik, 4930449E01Rik, 4930452A19Rik, 4930452G13Rik, 4930455B14Rik, 4930473A02Rik, 4930474N09Rik,
4930478L05Rik, 4930487H11Rik, 4930503B20Rik, 4930511M06Rik, 4930520O04Rik, 4930522O17Rik, 4930550C14Rik, 4930556N09Rik, 4930567H12Rik, 4930593C16Rik, 4931408D14Rik, 4931431B13Rik, 4933400C23Rik, 4933401D09Rik, 4933405L10Rik, 4933406J10Rik, 4933407L21Rik, 4933413J09Rik, 4933417D19Rik, 4933424G05Rik, 4933427E11Rik, 4933431E20Rik, 4933432I03Rik, 4933436E23Rik, 5031425F14Rik,
5330413P13Rik, 5430403N17Rik, 5430440P10Rik, Grp, 5730409E04Rik, 5730460C07Rik, 5730488B01Rik, 5830428M24Rik, 5830432E09Rik, 6030407O03Rik, 6030498E09Rik, 6330410L21Rik, 6430584L05Rik, 6530411M01Rik, 6820408C15Rik, 8030442B05Rik, 8030443G20Rik, 8430423G03Rik, 8430437L04Rik, 9030204H09Rik, 9030404E10Rik, 9130024F11Rik, 9130230L23Rik, 9130401M01Rik, 9230112J17Rik,
9430015G10Rik, 9530059O14Rik, 9530082P21Rik, A230028O05Rik, A2m, A330023F24Rik, A330040F15Rik, A330048O09Rik, A330069E16Rik, A330070K13Rik, A330076C08Rik, A430088P11Rik, A430093F15Rik, A4galt, A530006G24Rik, A530013C23Rik, A530016L24Rik, A530046M15Rik, A530065N20Rik, A630019I02Rik, A630075F10Rik, A630076J17Rik, A730043L09Rik, A830052D11Rik, A930003A15Rik,
A930004D18Rik, A930011G23Rik, A930016O22Rik, A930019D19Rik, AA415398, AA543186, AA986860, Aaas, Aars2, Aarsd1, Aasdh, Aass, Aatf, Abca14, Abca5, Abca7, Abcb1a, Abcb6, Abcb8, Abcb9, Abcc10, Abcc4, Abcf2, Abcf3, Abcg3,
Abcg5, Abcg8, Abhd10, Abhd11os, ABP1, Abraxas1, Acad10, Acad12, Acad8, Acat3, Ace, Ackr1, Ackr2, Acot2, Acot4, Acot8, Acox3, Acoxl, Acp1, Acp2, Acp3, Acsf2, Acsf3, Acsl5, Acsm3,
Acta2, Actg2, Actl6b, Actn2, Actn3, Actr6, Actrt3, Acy1, Adam15, Adam19, Adam2, Adam3, Adam32, Adam5, Adamts12, Adamts16, Adamtsl5, Adap1, Adcy7, Add3, Adgb, Adgra1, Adgrb3, Adgrf1, Adgrf5,
Adgrg1, Adgrg3, Adgrv1, Adig, Adm2, Adora2b, Adprh, Adra2b, Adtrp, Aebp1, AF529169, Afp, Agbl2, Agbl3, Ager, Agmo, Ago3, Agpat3, Ahcy, Ahsg, AI197445, AI314831, AI413582, AI427809, AI467606,
AI606473, Aifm3, AIM1, Aire, Ajap1, Ajm1, Ak7, Akap19, Aknad1, Akr1b10, Akr7a5, Akt3, Alas1, Aldh18a1, Aldh1a3, Aldh1b1, Aldh1l1, Aldh3b3, Aldh5a1, Aldoa, Alg11, Alg14, Alg6, Alg9, Alk,
Alkal1, Alkbh3, Alkbh6, Alkbh7, Alox12b, Alox12e, Alox5ap, Aloxe3, Mak, Alpl, Als2, Altre, Alx1, Amacr, Amer2, Amigo1, Amigo3, Amn, Ampd3, Amph, Amt, Ang2, Angptl1, Angptl4, Angptl8,
Ank1, Ank2, Ank3, Ankle1, Ankmy1, Ankrd26, Ankrd34b, Ankrd35, Ankrd37, Ankrd42, Ankrd45, Ankrd53, Ankrd55, Ankrd60, Ankrd63, Ankrd66, Anks6, Ano1, Ano3, Ano4, Anpep, Antkmt, Anxa13, Anxa8, Anxa9,
Aox1, Ap1m2, Ap1s1, Ap3b2, Ap3s2, Apba3, Apc2, Apela, Apex1, Apex2, Aplp1, Apmap, Apobec3, Apoc4, Apol6, Apol7a, Apold1, Aqp3, Aqp7, Aqp8, Ar, Arap3, Areg, Arg2, Arhgap11a,
Arhgap23, Arhgap27os3, Arhgap8, Arhgap9, Arhgdig, Arhgef10, Arhgef19, Arhgef2, Arhgef26, Arhgef28, Arhgef3, Arhgef39, Arhgef4, Arid3c, Arl14epl, Arl2bp, Arl3, Arl6, Arl5c, Arl6ip4, Armc10, Armc3, Armc9, Armh4, Arsa,
Arsi, Arsj, Arsk, Art3, Dok1, Art5, Arx, Asah2, Asb10, Asb12, Asb13, Asb18, Asb4, Ascl4, Asic4, Asl, Asns, Aspg, Asphd1, Aspm, Ass1, Asxl3, Atcay, Ate1, Atg10,
Atg4a, Atl3, Atp12a, Atp13a4, Atp1a2, Atp2c2, Atp4b, Atp5mc2, Atp5mf, Atp5pb, Atp6v0e2, Atp6v1b1, Atp6v1c2, Atp6v1g1, Atp6v1g2, Atp8a2, Atp8b3, Atrip, Rad54l, Atxn7l1, AU022754, AU022793, AU040972, Aven, Avpi1,
Avpr1a, Avpr1b, AW209491, Axl, B3galt2, B3gat3, B3gnt3, B3gnt7, B3gnt8, B3gnt9, B430010I23Rik, B430212C06Rik, B4galt1, B930059L03Rik, Baat, Babam1, Baiap3, Barhl1, Barhl2, Batf2, BB031773, BB283400, Bbc3, Bbln, Bbs2,
Bbs7, BC003965, BC005764, BC016579, BC021614, BC023829, BC026585, BC027072, BC028528, BC039771, BC049715, BC051142, BC051628, BC055111, BC061194, BC068157, BC068281, BC089491, Bcan, Bcap29, Bcas3os1, Bcas3os2, Bcat2, Bcl2a1c, Bcl2l2,
Bcl7c, Bdh1, Bdh2, Bdkrb2, Bdnf, Bfsp1, Bfsp2, Bhlha15, Bhmt, Bhmt2, Bicd1, Bik, Birc3, Birc5, Birc7, Bloc1s2, Bloc1s3, Bloc1s5, Bltp1, Blvra, Blvrb, Bmp2, Bmp3, Bmp8a, Bmp8b,
Bms1, Bmx, Bnip1, Bola1, Bola3, Boll, Bpgm, Brap, Brd9, Bricd5, Brme1, Bspry, Bst1, Bsx, Btbd16, Btbd17, Btbd19, Btbd2, Btc, Btd, Btn1a1, Btn2a2, Bub1b, C030006K11Rik, C030034I22Rik,
C130026L21Rik, C130074G19Rik, C130083M11Rik, C1galt1c1, C1ql1, C1ql2, C1qtnf12, C1qtnf2, C1qtnf6, C1rl, C2, C2cd4a, C2cd4b, C3ar1, C530005A16Rik, C5ar2, C630031E19Rik, C8g, Ca10, Ca12, Ca13, Ca3, Ca4, Cabp4, Cabp7,
Cacna1d, Cacna1i, Cacna2d4, Cacnb1, Cacng5, Cacng6, Cadm3, Cadps, Calb1, Calcrl, Cald1, Calhm5, Calhm6, Calml4, Calr3, Camk4, Camkk1, Camkv, Caml, Camp, Camta2, Capn1, Capn12, Capn3, Capn5,
Card14, Card9, Carinh, Carmn, Carns1, Cartpt, Casp14, Casp9, Casq1, Casr, Castor1, Catsperz, Cav3, Cbarp, Cblc, Cbln3, Cbln4, Cbr1, Cbr2, Cbr3, Cbs, Cby1, Cc2d1a, Cc2d1b, Ccbe1,
Ccdc110, Ccdc116, Ccdc121, Ccdc121rt3, Ccdc13, Ccdc134, Ccdc137, Ccdc138, Ccdc149, Ccdc15, Ccdc158, Ccdc160, Ccdc17, Ccdc174, Ccdc175, Ccdc180, Ccdc182, Ccdc190, Ccdc192, Ccdc24, Ccdc30, Ccdc34os, Ccdc38, Ccdc39, Ccdc43,
Ccdc51, Ccdc60, Ccdc68, Ccdc74a, Ccdc81, Ccdc83, Ccdc87, Ccdc97, Cchcr1, Cckbr, Ccl17, Ccl2, Ccl20, Ccl7, Ccm2l, Ccn5, Ccnq, Ccr1l1, Ccr7, Ccs, Ccz1, Cd14, Cd1d1, Cd1d2, Cd200r1,
Cd248, Cd274, Cd28, Cd37, Cd55b, Cd63, Cd74, Cd82, Cd83, Cd93, Cda, Cdc16, Cdc20, Cdc25b, Cdc7, Cdcp1, Cdh12, Cdh15, Cdh5, Cdhr1, Cdk10, Cdk18, Cdk20, Cdk5r2, Cdkl1,
Cdkl3, Cdkn2a, Cdx1, Cebpz, Celf5, Celrr, Celsr2, Celsr3, Cend1, Cenpf, Cenph, Cenpq, Cep19, Cep290, Cep89, Cerkl, Cerox1, Ces2e, Ces2g, Ces3b, Cfap100, Cfap144, Cfap157, Cfap263, Cfap276,
Cfap300, Cfap410, Cfap43, Cfap44, Cfap46, Cfap52, Cfap53, Cfap65, Cfap68, Cfap73, Cfap74, Cfap91, Cfap95, Cfap96, Cfap97d2, Cgas, Cgref1, Ch25h, Chac1, Chac2, Chchd10, Chdh, Chek1, Chga, Chid1,
Chn1os3, Chodl, Chp2, Chrac1, Chrm1, Chrm3, Chrna2, Chrna3, Chrnb1, Chrnb2, Chrnb4, Chst13, Chst3, Chtf18, Ciao2b, Ciart, Cib2, Cibar2, Cic, Cidea, Cideb, Cimap1a, Cimap1b, Cimap1c, Cimip2b,
Cimip2c, Cimip3, Cimip5, Cimip6, Cinp, Cisd3, Ckm, Cks2, Clcn1, Cldn11, Cldn23, Cldn3, Cldn4, Clec10a, Clec14a, Clec1b, Clgn, Clip3, Clip4, Clk2, Clmp, Cln5, Cln6, Clpp, Clptm1l,
Clxn, Cmbl, Cmya5, Cnih1, Cnksr1, Cnpy1, Cnrip1, Cntd1, Cntfr, Cntn4, Cntn5, Cntnap3, Coa4, Coa6, Coasy, Coch, Cog5, Cog7, Col11a2, Col14a1, Col16a1, Col18a1, Col19a1, Col1a2, Col20a1,
Col23a1, Col4a3, Col4a4, Col5a2, Col5a3, Col6a2, Col6a6, Colec11, Colq, Commd10, Commd4, Commd5, Cope, Cops6, Cops7a, Cops7b, Cops8, Coq10a, Coq2, Coq8b, Corin, Coro1a, Cox7a1, Cox8b, Coxfa4l3,
Cp, Cpa6, Cpap, Cplane2, Cplx3, Cpne5, Cpne7, Cpox, Cpq, Cpsf4l, Cpt1c, Cpxm1, Cracr2b, Crb1, Creb3l3, Creb3l4, Creld2, Crispld1, Crmp1, Crppa, Crtam, Cryab, Crygn, Cryl1, Csf2,
Csf2rb2, Csf3r, Csgalnact2, Csmd3, Cspg4, Csrnp1, Cst7, Cst9, Cstad, Cstb, Cstpp1, Ctf1, Ctla2a, Ctnnal1, Ctsk, Ctsw, Ctxn2, Cul9, Cuta, Cx3cl1, Cxcl1, Cxcl10, Cxcl11, Cxcl2, Cxcl3,
Cxcl5, Cxcr2, Cxcr3, Cyb561a3, Cyb561d1, Cyb5r2, Cyfip2, Cygb, Cpn1, Cyp17a1, Ahrr, Cyp24a1, Cyp2j6, Cyp2j9, Cyp2r1, Cyp2s1, Cyp2t4, Cyp4b1, Cyp4f13, Cyp4f14, Cyp4f18, Cyp4f39, Cyp4v3, Cyp7b1, Cyp8b1,
Cys1, Cysltr1, Cyth4, Cytl1, Cyyr1, D030045P18Rik, D130043K22Rik, D2hgdh, D330023K18Rik, D330050G23Rik, D330050I16Rik, D430036J16Rik, D5Ertd605e, D630039A03Rik, D630041G03Rik, D730050B12Rik, D7Ertd443e, D830013O20Rik, D930020B18Rik, Dact3, Dapl1, DBC1, Dbndd2, Dbx2, Dcdc2b,
Dclk1, Dct, Dctn6, Ddc, Ddit4l, Ddx11, Ddx20, Ddx43, Ddx52, Ddx55, Deaf1, Def6, Cr2, Degs2, Dennd1c, Dennd2d, Dennd6b, Depdc1b, Depdc5, Dera, Deup1, Dgcr6, Dgkb, Dgkd, Dglucy,
Dhfr, Dhodh, Dhps, Dhrs1, Dhrs9, Hrh2, Dhx35, Dio1, Dio2, Dio3, Dipk1b, Dipk1c, Diras2, Dis3l2, Disp2, Dkk3, Dkkl1, Dlec1, Dleu7, Dlgap5, Dlk1, Dlk2, Dll3, Dmac2, Dmac2l,
Dmbx1, Dmc1, Dmgdh, Dmrt1, Dmrt2, Dmrt3, Dmrta2, Dmtn, Dnaaf3, Dnah1, Dnah7a, Dnai1, Dnai3, Dnajb13, Dnajb3, Dnajb5, Dnajc10, Dnajc15, Dnajc18, Dnajc19, Dnajc27, Dnajc4, Dnajc7, Dnmt3aos, Dnttip1,
Doc2g, Dock3, Dolk, Dpagt1, Dpcd, Dpep1, Dph7, Dpp10, Dpp3, Dpp7, Dpy19l2, Dpy19l3, Dpy19l4, Drp2, Dpysl4, Dpysl5, Dram1, Drc1, Drc10, Drc11, Drc2, Drc4, Drd2, Drd4, Drg2,
Drgx, Dsc3, Dscam, Dscaml1, Dscc1, Dsn1, Dtwd2, Duox2, Duoxa2, Dus4l, Dusp28, Dut, Dync2h1, Dynlt2b, Dyrk4, E030003E18Rik, E030011O05Rik, E030013I19Rik, E130006D01Rik, E130008D07Rik, E130215H24Rik, E230025N22Rik, E2f8, E330033B04Rik, Ebf2,
Ebp, Ebpl, Ecd, Echdc1, Echdc3, Ecm1, Ecrg4, Ecsit, Ect2l, Eef1akmt1, Eef1g, Efcab12, Efemp1, Efhc1, Efnb3, Eftud2, Egf, Egfem1, Egflam, Lbp, Ehhadh, Eif2b1, Eif3d, Eif3k, Eif4e, Eif5a2,
Elac2, Elapor1, Elavl2, Elfn1, Ell3, Elmod1, Elmod3, Eln, Elovl3, Elp3, Elp4, Emb, Emc1, Emc9, Emcn, Emilin1, Eml1, Eml2, En1, Endov, Enkd1, Eno4, Enpep, Enpp2, Enthd1,
Entpd3, Entpd4, Entpd7, Entr1, Epb41l1, Epb42, Epcam, Epcip, Epha1, Epha10, Ephx2, Epm2a, Epn3, Epor, Eps8l2, Epo, Eral1, Ercc3, Ercc6l2, Erfe, Erg28, Erich1, Erich2, Erich6, Erlin1,
Ero1b, Erp29, Espn, Espnl, Esr1, Esr2, Esrp1, Esx1, Etfa, Etnk2, Evc2, Evpl, Evx1, Exoc3, Exoc3l, Exoc3l4, Exoc7, Exog, Exosc7, Exph5, F10, F2rl1, F2rl3, F5, F730035M05Rik,
F730043M19Rik, F830016B08Rik, F830045P16Rik, F930015N05Rik, Fa2h, Faap20, Faap24, Fabp4, Fabp7, Fads6, Fam107a, Fam110c, Fam110d, Fam114a2, Fam117a, Fam131a, Fam149b, Fam162b, Fam163a, Fam167b, Fam168a, Fam170b, Fam180a, Fam186a, Fam187b,
Fam199x, Fam204a, Fam219b, Fam221b, Fam227a, Fam234b, Fam237b, Fam246a, Fam25a, Fam32a, Fam3a, Fam43b, Fam81a, Fam89b, Fancb, Fancc, Fanci, Fancm, Fap, Fastkd1, Fastkd3, Fblim1, Fbp2, Fbxl6, Fbxl8,
Fbxl9, Fbxo16, Fbxo24, Fbxo39, Fbxo41, Fcho1, Fcnb, Fcrl2, Fdx2, Fdxacb1, Fen1, Fendrr, Ferry3, Fes, Fev, Fezf1, Ffar4, Fgd2, Fgd4, Fgf1, Fgf15, Fgf17, Fgf20, Fgf21, Fgf22,
Fgf23, Fgfbp1, Fgfbp3, Fgfr2, Fgfr4, Fhip1a, Fhip1b, Ficd, Fitm1, Fkbp11, Flnc, Flt3, Flywch1, Fmo5, Fmod, Fndc3c1, Fosl1, Foxa3, Foxd1, Foxd3, Foxe3, Foxg1, Foxh1, Foxi3, Foxl2,
Foxn4, Foxq1, Foxred1, Foxred2, Foxs1, Fra10ac1, Frem3, Frmd8, Frmpd1os, Frzb, Fsbp, Fsd1, Fsip1, Fubp3, Fuom, Fut4, Fuz, Fxyd5, Fzd3, Fzd9, G530011O06Rik, G630093K05Rik, Gabra1, Gabra4, Gabrb1,
Gabrd, Gabrg1, Gabrg3, Gabrq, Gabrr2, Gad2, Gal, Gal3st3, Gal3st4, Galns, Galnt15, Galnt6, Gapvd1, Garin1b, Gas2, Gas5, Gask1a, Gata3, Gata3un, Gata5, Gata5os, Gatd1, Gatm, Gbgt1, Gbp11,
Gbp2, Gbp9, Gbx2, Gcat, Gcc2, Gcdh, Gdap1, Rgs16, Gdf2, Gdf3, Gdpd2, Get3, Gfer, Gfod2, Gfpt2, Gfra2, Ggh, Ggnbp1, Ggt6, Ggt7, Ggta1, Ghdc, Gimap5, Gimap9, Gins2,
Gipc2, Gipr, Gja6, Gjb5, Gjc1, Gjc2, Gjd2, Gjd2os, Gjd4, Glb1, Glb1l3, Gldc, Gldnos, Glrp1, Glt1d1, Gm10390, Gm10415, Gm10445, Gm10640, Gm10649, Gm10789, Gm10790, Gm11468, Gm11992, Gm12185,
Gm12191, Gm12298, Gm12359, Gm12409, Gm12530, Gm12830, Gm13003, Gm13446, Gm13629, Gm13749, Gm13807, Gm14204, Gm14207, Gm14812, Gm15408, Gm15413, Gm15471, Gm15708, Gm15760, Gm15910, Gm15997, Gm16325, Gm16336, Gm1653, Gm16677,
Gm16845, Gm16853, Gm16894, Gm1720, Gm17455, Gm17745, Gm17746, Gm17762, Gm19466, Gm19619, Gm19689, Gm19705, Gm19710, Gm19897, Gm20556, Gm20597, Gm2061, Gm20750, Gm20754, Gm2109, Gm266, Gm2a, Gm3646, Gm3716, Gm5082,
Gm5095, Gm5111, Gm5134, Gm5431, Gm5468, Gm5535, Gm5627, Gm5878, Gm5901, Gm6498, Gm6524, Gm6936, Gm7457, Gm815, Gm833, Gm8439, Gm973, Gm9920, Gm9961, Gmfg, Gmip, Gmppa, Gmppb, Gna14, Gna15,
Gnal, Gnb1l, Gnb3, Gne, Gng3, Gng8, Gnl3l, Gnptg, Golga7b, Golm1, Golm2, Gon4l, Gp1ba, Gpaa1, Gpalpp1, Gpatch3, Gpc2, Gpd1, Gper1, Gpld1, Gpn1, Gpnmb, Gpr107, Gpr119, Gpr12,
Gpr146, Gpr156, Gpr158, Gpr176, Gpr20, Gpr21, Gpr3, Gpr37, Gpr45, Gpr6, Gpr61, Gpr62, Gpr75, Gpr83, Gprc5a, Gpsm1, Gpsm3, Gpx7, Gpx8, Gramd4, Grap2, Grcc10, Grem2, Grhl1, Grhl2,
Grhl3, Gria1, Gria2, Grid2, Grid2ip, Grin1, Grin2b, Grin3a, Grm3, Grm6, Grm8, Grwd1, Grxcr1, Gsn, Gss, Gstm4, Gstm5, Gstm6, Gstm7, Gsto1, Gsto2, Gstp2, Gstt1, Gstt2, Gtf2a1l,
Gtf2f1, Gtf2h3, Gtf2h4, Ngb, Gucy1a1, Guk1, Gulo, Gsr, Gvin-ps6, H1f1, H2-Ob, H2-Q4, H2-Q7, H2-Q9, H2-T13, H2-T24, H2ac10, H2ac15, H2bc15, H2bc3, H2bc8, H3c1, H3c11, H3c2, H3c7,
H4c11, H4c16, H4c3, H4c6, Hacl1, Hal, Hamp2, Hapln4, Hars1, Hars2, Has3, Haus4, Hax1, Hcar1, Hcfc2, Hck, Hcls1, Hcrtr1, Hcrtr2, Hdac10, Hddc2, Hdc, Hectd4, Helq, Helt,
Helz2, Hemk1, Henmt1, Hes2, Hey2, Hgsnat, Hic1, Hint3, Hirip3, Hjv, Hmces, Hmgcs2, Hmox1, Hmx1, Hnf4g, Hnrnpf, Hoatz, Hoga1, Hormad2, Hoxa13, Hoxa3, Hoxb4, Hoxb6, Hoxb9, Hoxc12,
Hoxc9, Hoxd1, Hoxd3, Hoxd3os1, Hoxd8, Hpgd, Hpn, Hpse2, Hr, Hrh1, Hs3st2, Hs3st3a1, Hsd17b3, Hsd17b7, Hspa13, Hspa1l, Hspb3, Hspb6, Hspb7, Hspb8, Hspb9, Htatip2, Htatsf1, Htr1f, Htr3a,
Htr5a, Htr6, Htra4, Hunk, Hvcn1, Hyal1, Hydin, Hyi, I730030J21Rik, Icam2, Ice2, Idh3b, Idnk, Ifi30, Ifi35, Ifi44, Ifi44l, Ifit1, Ifit1bl1, Ifitm3, Ift122, Ift27, Ift38, Ift70b, Ift74,
Igbp1b, Igf2os, Igfbp2, Igfbp3, Ighmbp2, Igsf23, Igsf5, Ik, Ikbkg, Il11ra1, Il12rb2, Il17d, Il17rb, Il17rc, Il17re, Il18, Il18bp, Il1r1, Il1rl2, Il20ra, Il21r, Il23a, Il27ra, Il2rg, Il31ra,
Il34, Il4i1, Il6ra, Immp1l, Impact, Ina, Inava, Ing4, Ing5, Inha, Inhca, Ino80c, Ino80e, Inpp1, Inpp4a, Inpp5b, Inpp5j, Insc, Insig1, Insl6, Insm2, Insrr, Ip6k2, Ipo4, Ipp,
Iqce, Iqcg, Iqgap3, Iqub, Irf6, Irf8, Irs3, Irx6, Isg15, Isoc2a, Itfg2, Itga10, Itga2, Itga2b, Itga4, Itga7, Itgb1bp2, Itgb3, Itgb4, Itgb7, Itgbl1, Itih2, Itpa, Iyd, Jagn1,
Jakmip1, Jakmip2, Jhy, Jmjd7, Jph3, Jph4, Jrk, Kalrn, Kash5, Kat5, Katnal2, Kazn, Kbtbd13, Kcna1, Kcna7, Kcnc1, Kcnc2, Kcnc3, Kcnc4, Kcne4, Kcng4, Kcnh3, Kcnh5, Kcnh7, Kcnh8,
Kcnip1, Kcnip3, Kcnip4, Kcnj10, Kcnj8, Kcnj9, Kcnk10, Kcnk12, Kcnk15, Kcnk6, Kcnmb1, Kcnn4, Kcnrg, Kcns3, Kcnt1, Kcnt2, Kcnv1, Kcnv2, Kcp, Kctd1, Kctd16, Kctd17, Kctd21, Kctd7, Rbp2
